Decreased circulating ACTH concentration
Homo sapiens, Human Phenotype Ontology gene annotations

The concentration of corticotropin, also known as adrenocorticotropic hormone (ACTH), is below the lower limit of normal in the blood circulation.

Identifier: HP:0002920
Parent terms: is a Abnormal circulating adrenocorticotropin concentration

Genes with this phenotype in their diseases (30):
- PDE11A (phosphodiesterase 11A): pigmented nodular adrenocortical disease, primary, 2 (OMIM:610475)
- GLI2 (GLI family zinc finger 2): Combined pituitary hormone deficiencies, genetic forms (ORPHA:95494, frequent)
- KDM1A (lysine demethylase 1A): Cushing syndrome due to bilateral macronodular adrenocortical disease (ORPHA:189427, very frequent); ACTH-independent Macronodular Adrenal Hyperplasia 3 (OMIM:620990, 17/17)
- MEN1 (menin 1): Prolactinoma (ORPHA:2965, frequent)
- PIK3CA (phosphatidylinositol-4,5-bisphosphate 3-kinase catalytic subunit alpha): Meningioma (ORPHA:2495, frequent)
- HESX1 (HESX homeobox 1): Combined pituitary hormone deficiencies, genetic forms (ORPHA:95494, frequent); Hypothyroidism due to deficient transcription factors involved in pituitary development or function (ORPHA:226307, occasional)
- SMARCE1 (SWI/SNF related BAF chromatin remodeling complex subunit E1): Meningioma (ORPHA:2495, frequent)
- LHX3 (LIM homeobox 3): Hypothyroidism due to deficient transcription factors involved in pituitary development or function (ORPHA:226307, occasional)
- ARMC5 (armadillo repeat containing 5): Cushing syndrome due to bilateral macronodular adrenocortical disease (ORPHA:189427, very frequent); ACTH-independent macronodular adrenal hyperplasia 2 (OMIM:615954, 18/18)
- PRKAR1A (protein kinase cAMP-dependent type I regulatory subunit alpha): pigmented nodular adrenocortical disease, primary, 1 (OMIM:610489)
- LHX4 (LIM homeobox 4): Combined pituitary hormone deficiencies, genetic forms (ORPHA:95494, frequent); Hypothyroidism due to deficient transcription factors involved in pituitary development or function (ORPHA:226307, occasional)
- NF2 (NF2, moesin-ezrin-radixin like (MERLIN) tumor suppressor): Meningioma (ORPHA:2495, frequent)
- TRAF7 (TNF receptor associated factor 7): Meningioma (ORPHA:2495, frequent)
- AIP (AHR interacting HSP90 co-chaperone): Prolactinoma (ORPHA:2965, frequent)
- PROP1 (PROP paired-like homeobox 1): Combined pituitary hormone deficiencies, genetic forms (ORPHA:95494, frequent); Hypothyroidism due to deficient transcription factors involved in pituitary development or function (ORPHA:226307, occasional); Non-acquired panhypopituitarism (ORPHA:90695, frequent)
- SOX3 (SRY-box transcription factor 3): Non-acquired panhypopituitarism (ORPHA:90695, frequent)
- NFKB2 (nuclear factor kappa B subunit 2): Deficiency in anterior pituitary function-variable immunodeficiency syndrome (ORPHA:293978, very frequent)
- TERT (telomerase reverse transcriptase): Meningioma (ORPHA:2495, frequent)
- SMO (smoothened, frizzled class receptor): Meningioma (ORPHA:2495, frequent)
- FOXA2 (forkhead box A2): Combined pituitary hormone deficiencies, genetic forms (ORPHA:95494, frequent)
- BAP1 (BRCA1 associated deubiquitinase 1): Meningioma (ORPHA:2495, frequent)
- SMARCB1 (SWI/SNF related BAF chromatin remodeling complex subunit B1): Meningioma (ORPHA:2495, frequent)
- OTX2 (orthodenticle homeobox 2): Combined pituitary hormone deficiencies, genetic forms (ORPHA:95494, frequent); pituitary hormone deficiency, combined, 6 (OMIM:613986, 2/2)
- PDGFB (platelet derived growth factor subunit B): Meningioma (ORPHA:2495, frequent)
- SUFU (SUFU negative regulator of hedgehog signaling): Meningioma (ORPHA:2495, frequent)
- AKT1 (AKT serine/threonine kinase 1): Meningioma (ORPHA:2495, frequent)
- CDH23 (cadherin related 23): TSH-secreting pituitary adenoma (ORPHA:91347, frequent); Prolactinoma (ORPHA:2965, frequent)
- POU1F1 (POU class 1 homeobox 1): Combined pituitary hormone deficiencies, genetic forms (ORPHA:95494, frequent); Hypothyroidism due to deficient transcription factors involved in pituitary development or function (ORPHA:226307, occasional)
- ROBO1 (roundabout guidance receptor 1): neurooculorenal syndrome (OMIM:620305, 1/1); pituitary hormone deficiency, combined or isolated, 8 (OMIM:620303, 1/5)
- GNAS (GNAS complex locus): Cushing syndrome due to bilateral macronodular adrenocortical disease (ORPHA:189427, very frequent); ACTH-independent macronodular adrenal hyperplasia 1 (OMIM:219080)
